Organism: Homo sapiens
Source: Comparative Toxicogenomics Database

Therapeutic target genes (1):
- CTLA4 (cytotoxic T-lymphocyte associated protein 4): PMID 14642129

Marker or mechanism genes (7):
- IL17A (interleukin 17A): PMID 22077062
- UGT2B17 (UDP glucuronosyltransferase family 2 member B17): PMID 19935662
- IFNG (interferon gamma): PMID 22077062
- MTHFR (methylenetetrahydrofolate reductase): PMID 16518429
- IL10 (interleukin 10): OMIM 614395
- TNFRSF8 (TNF receptor superfamily member 8): PMID 15322151
- TNFSF8 (TNF superfamily member 8): PMID 15322151

Disease: Graft vs Host Disease
Identifier: MESH:D006086
